Organism: Homo sapiens
Source: Harmonizome dataset Roadmap Epigenomics Histone Modification Site Profiles (part 1 of 2)
Set type: histone modification site profile
Association: gene-histone modification site profile associations by modification of histone near gene in cell or tissue
Measurement: histone DNA-binding by ChIP-seq

Genes (3902):
A4GALT, AADACL3, AADACL4, AADAT, AASS, ABAT, ABCA3, ABCB4, ABCB9, ABCC10, ABCC13, ABCC4, ABCC8, ABCD2, ABCD3, ABCG2, ABCG4, ABHD1, ABHD14A, ABHD14A-ACY1, ABHD14B, ABHD18, ABHD2, ABHD6, ABHD8,
ABI3, ABLIM3, ABO, ABR, ABRACL, ABTB1, ABTB2, ACACA, ACADS, ACADVL, ACAN, ACAT1, ACCS, ACD, ACER3, ACKR1, ACLY, ACOT4, ACOX1, ACP3, ACP4, ACP5, ACRBP, ACSBG1, ACSF2,
ACSL6, ACSM3, ACSS3, ACTB, ACTG2, ACTL6B, ACTN2, ACTR3C, ACTRT2, ACYP1, ADAD2, ADAM12, ADAM17, ADAM23, ADAM8, ADAMTS14, ADAMTS15, ADAMTS20, ADAMTS3, ADAMTS4, ADAMTS6, ADAMTSL3, ADARB2-AS1, ADCK1, ADCK2,
ADCY8, ADCYAP1R1, ADGB, ADGRD2, ADGRF2P, ADGRG3, ADGRG6, ADIG, ADM5, ADORA1, ADORA2A, ADORA2A-AS1, ADRA1B, ADRA2C, ADRB2, ADRB3, ADSS1, ADTRP, AFG3L1P, AGAP2, AGBL3, AGK, AGL, AGO1, AGPAT1,
AGPS, AGTPBP1, AHCY, AIFM2, AIG1, AIMP2, AIPL1, AIRE, AIRIM, AK1, AK7, AKAP12, AKAP7, AKIP1, AKR1A1, AKR1B10, AKR1B15, AKR1C2, AKR1E2, AKR7A2P1, AKR7A3, AKTIP, ALAS1, ALDH1A2, ALDH1B1,
ALDH1L1, ALDH3A1, ALDH5A1, ALDOC, ALG1, ALG6, ALK, ALKAL1, ALKBH5, ALKBH6, ALLC, ALOX12, ALOX12B, ALOX15, ALOX15B, ALOX15P1, ALOX5, ALPG, ALPK2, ALS2CL, AMACR, AMDHD1, AMER3, AMOTL2, AMPD2,
AMPD3, AMPH, AMT, AMZ2P1, ANAPC2, ANGPT1, ANGPT4, ANGPTL2, ANK2, ANK3, ANKK1, ANKMY1, ANKRD12, ANKRD13D, ANKRD18DP, ANKRD26, ANKRD34B, ANKRD34C, ANKRD35, ANKRD37, ANKRD40CL, ANKRD53, ANKS1B, ANKS6, ANLN,
ANO2, ANO3, ANO4, ANO7, ANO9, ANP32B, ANXA3, ANXA4, ANXA6, ANXA9, AOX1, AP1G2, APBB1IP, APBB3, APH1B, APLP1, APOA4, APOA5, APOB, APOBEC2, APOBEC3B, APOBEC3C, APOBEC3G, APOC1P1, APOE,
APOM, APPBP2, AQP11, AQP5, ARAP2, ARAP3, ARC, ARCN1, ARFGEF3, ARFRP1, ARG2, ARHGAP1, ARHGAP10, ARHGAP12, ARHGAP20, ARHGAP23, ARHGAP32, ARHGAP36, ARHGAP4, ARHGAP6, ARHGEF17, ARHGEF19, ARHGEF25, ARHGEF3, ARHGEF37,
ARHGEF38, ARHGEF4, ARID5A, ARL4A, ARL9, ARMC3, ARMS2, ARNT2, ARPIN, ARPIN-AP3S2, ARSA, ARSI, ARSK, ART3, ART5, ASAH2B, ASAP1, ASAP2, ASB8, ASB9, ASCC2, ASCC3, ASCL1, ASGR2, ASIC1,
ASIC2, ASL, ASMTL-AS1, ASPG, ASRGL1, ASTE1, ASTL, ATF1, ATG10, ATG2B, ATG4D, ATIC, ATL1, ATOSB, ATOX1, ATP10A, ATP10D, ATP12A, ATP13A2, ATP1A1-AS1, ATP1A2, ATP1B2, ATP23, ATP2B4, ATP2C1,
ATP5MC2, ATP6V0A1, ATP6V0A4, ATP6V0B, ATP6V0D1, ATP6V1C1, ATP6V1C2, ATP7B, ATP8B2, ATP8B3, ATP8B5P, ATRIP, ATXN10, ATXN2L, AUP1, AVPI1, AVPR1B, AVPR2, AZGP1P1, B3GALT2, B3GNT2, B3GNT6, B3GNT7, B4GALNT2, B4GALT1,
B4GALT3, B4GALT6, BAALC, BACC1, BAIAP2L2, BANF2, BATF3, BAZ2A, BBOX1, BBS1, BBS2, BBS5, BCAM, BCAN, BCAR1, BCDIN3D, BCKDK, BCL2L11, BCL7B, BCO1, BCR, BCRP2, BCRP3, BDNF, BEAN1,
BECN1, BEND4, BGLAP, BHLHE41, BHMT, BICC1, BICD2, BLOC1S2, BLOC1S5, BLOC1S5-TXNDC5, BLTP3B, BLVRB, BMP7, BMP8B, BNIPL, BOLA1, BOLA3, BOLA3-DT, BOLL, BORA, BRCA2, BRD1, BRD3OS, BRF1, BRK1,
BRME1, BRWD1-AS1, BST2, BSX, BTBD16, BTBD17, BTBD19, BTBD9, BTN1A1, BTN2A3P, BUD23, BZW1, C10orf53, C10orf71, C10orf88, C11orf16, C11ORF48, C11orf86, C11orf91, C12orf42, C14orf132, C14orf39, C15orf40, C16orf82, C17orf100,
C18ORF21, C18orf32, C18orf63, C19orf73, C19orf81, C1D, C1orf116, C1orf210, C1orf35, C1orf56, C1orf74, C1orf87, C1QTNF1, C1QTNF4, C1RL, C1S, C20orf96, C22orf23, C22orf31, C22orf42, C2CD4A, C2CD4B, C2orf76, C3orf52, C3orf62,
C3orf80, C4orf36, C5orf24, C6orf120, C6orf132, C6orf141, C7orf25, C7orf33, C7orf57, C8orf33, C8orf34, C8orf48, C9orf50, CA3, CA4, CA9, CABLES1, CABP1, CABP4, CACNA1S, CACNA2D4, CACNB3, CACNG1, CACNG4, CACTIN,
CAD, CADM2, CADM3, CADM4, CALB2, CALCB, CALD1, CALHM1, CALHM4, CALHM5, CALR, CAMK1, CAMK1D, CAMKK2, CAMTA2, CAND2, CANT1, CAPN15, CAPN2, CAPN6, CAPN9, CAPRIN1, CARD11, CARD8, CARD8-AS1,
CARINH, CARMIL2, CARMIL3, CARMN, CARS2, CARTPT, CASD1, CASP7, CASP8, CASP8AP2, CASR, CATIP, CATSPER4, CATSPERE, CATSPERQ, CAV2, CAV3, CAVIN3, CBFB, CBLC, CBLN3, CBLN4, CBX3P2, CC2D1A, CC2D1B,
CC2D2A, CCBE1, CCDC116, CCDC126, CCDC134, CCDC141, CCDC163, CCDC169, CCDC169-SOHLH2, CCDC170, CCDC172, CCDC180, CCDC183, CCDC185, CCDC25, CCDC28B, CCDC34, CCDC38, CCDC43, CCDC71, CCDC8, CCDC85B, CCDC85C, CCDC86, CCDC87,
CCDC9, CCDC97, CCDC9B, CCKBR, CCL2, CCL22, CCL24, CCM2L, CCN1, CCN3, CCNA1, CCNE2, CCNI2, CCNL2, CCNP, CCR7, CCS, CD109, CD177, CD209, CD22, CD244, CD2BP2, CD300LG, CD37,
CD40, CD58, CD7, CD72, CD74, CD80, CD8B, CD99, CDA, CDC14B, CDC27, CDC42EP5, CDCA7, CDCP1, CDCP2, CDH11, CDH15, CDH17, CDH18, CDH26, CDH9, CDHR1, CDHR3, CDHR5, CDIN1,
CDK18, CDK20, CDK3, CDK4, CDK5, CDK5RAP1, CDK5RAP3, CDKL2, CDKN2C, CDPF1, CDRT15P3, CDX4, CEACAM1, CECR2, CECR3, CEL, CELA1, CELF1, CELF3, CELF6, CELSR1, CELSR3, CEMIP, CEMP1, CENPA,
CENPBD1P, CENPS, CENPS-CORT, CEP135, CEP170B, CEP295, CEP55, CEP70, CEP83, CERS6, CES1, CES1P1, CES3, CFAP100, CFAP144, CFAP157, CFAP251, CFAP263, CFAP276, CFAP44, CFAP45, CFAP52, CFAP61, CFAP73, CFAP77,
CFAP92, CFDP1, CGAS, CH25H, CHAD, CHAF1B, CHCHD1, CHCHD6, CHCT1, CHD9, CHDH, CHEK1, CHI3L1, CHMP2A, CHMP3, CHP2, CHRDL1, CHRDL2, CHRNA5, CHRNA6, CHRNB4, CHST13, CHST14, CHST15, CHST4,
CHST5, CHST6, CHSY3, CHUK, CHURC1, CHURC1-FNTB, CIAO2B, CIART, CIB4, CIDEA, CILK1, CILP, CIMAP1C, CIMIP1, CIMIP2A, CIMIP2C, CIMIP5, CIMIP6, CISD3, CISH, CITED4, CKAP2, CKM, CLCN2, CLCN7,
CLDN15, CLDN19, CLDN23, CLDN3, CLDN4, CLDN7, CLDN9, CLDND2, CLEC11A, CLEC1A, CLIC6, CLIP1, CLIP3, CLK1, CLK2P1, CLMP, CLN6, CLNS1A, CLRN1-AS1, CLSTN2, CLSTN3, CLTA, CLTCL1, CLUL1, CLXN,
CMKLR1, CMKLR2, CMPK2, CMTM2, CMTM3, CMTM5, CMTR1, CMTR2, CNBD2, CNDP1, CNGB1, CNMD, CNN1, CNNM4, CNOT12, CNOT6, CNOT6L, CNPY1, CNPY3, CNTD1, CNTFR, CNTLN, CNTNAP5, COA3, COA4,
COA7, COBLL1, COCH, COG7, COL14A1, COL18A1, COL21A1, COL22A1, COL23A1, COL24A1, COL25A1, COL4A1, COL4A2, COL4A3, COL4A4, COL7A1, COL8A2, COLEC12, COLGALT1, COLQ, COMMD10, COMMD3, COMMD3-BMI1, COPG1, COQ5,
COQ6, COQ7, COQ8A, CORO1B, CORO2B, CPAMD8, CPE, CPED1, CPLANE1, CPLANE2, CPM, CPNE8, CPQ, CPSF1, CPSF3, CPSF4L, CPVL, CPXM2, CPZ, CR1, CR1L, CRABP1, CRACR2A, CRCP, CREBL2,
CRELD1, CRIP3, CRIPTO, CRISPLD1, CRISPLD2, CRLF3, CRPPA, CRTC3, CRX, CRYAB, CRYBA1, CRYBA2, CRYBG1, CRYBG2, CRYGA, CSF1R, CSF3, CSHL1, CSKMT, CSMD2, CSNK2A1, CSPG4, CSPP1, CST11, CST2,
CST5, CST6, CST9, CSTB, CT62, CTAGE7P, CTBS, CTDSP1, CTNS, CTSH, CTSL, CTU1, CTXN3, CWC25, CWF19L1, CWH43, CXCL1, CXCL12, CXCL17, CXCL3, CYB5R1, CYB5R5, CYBA, CYBRD1, CYFIP2,
CYP1A1, CYP1B1, CYP24A1, CYP26C1, CYP2J2, CYP2S1, CYP2U1, CYP4V2, CYRIA, CYSTM1, CYTH3, CYTL1, CZIB, D2HGDH, DAAM2, DAG1, DAGLA, DALRD3, DAND5, DAO, DAP3, DAPK2, DAPK3, DAPL1, DARS1,
DBF4B, DBI, DBNDD2, DBX2, DCBLD1, DCK, DCLK2, DCPS, DCTN1, DCTPP1, DDIT4, DDIT4L, DDX1, DDX11, DDX25, DDX27, DDX28, DDX39A, DDX51, DDX55, DEDD2, DEF6, DEGS1, DELE1, DENND11,
DENND1B, DENND1C, DENND2B, DENND3, DEPDC7, DERA, DES, DESI1, DGAT2, DGKG, DHDH, DHRS12, DHRS4, DHRS4L2, DHRS7, DHX32, DHX35, DHX57, DIAPH3, DIP2A, DIPK1C, DIRAS2, DIRAS3, DIRC3, DISC1,
DISP3, DKK1, DKK3, DKK4, DLEC1, DLG4, DLG5, DLK2, DLL4, DLX5, DMBX1, DMRT1, DNAAF11, DNAAF2, DNAAF3, DNAAF4-CCPG1, DNAAF5, DNAAF8, DNAH10, DNAH3, DNAH6, DNAH7, DNAH9, DNAI2, DNAI3,
DNAJA4, DNAJB2, DNAJC1, DNAJC15, DNAJC17, DNAJC19, DNAJC30, DNAJC4, DNALI1, DNASE1L1, DNASE2, DND1, DNHD1, DNM3, DNMBP, DNMT3A, DNPH1, DNTTIP1, DOC2A, DOCK1, DOCK2, DOCK3, DOCK8-AS1, DOK1, DOK3,
DOK5, DOT1L, DPAGT1, DPEP3, DPH1, DPM2, DPM3, DPP4, DPP6, DPP8, DPPA2, DPY19L2, DPY19L2P2, DPY19L2P4, DR1, DRAM1, DRC1, DRC12, DRC2, DRC5, DRC8, DRC9, DRD1, DRD2, DSC3,
DSCAM, DSCR9, DSE, DSN1, DSP, DSTNP2, DSTYK, DTD2, DTX1, DTX3, DTX3L, DUOX1, DUOXA1, DUS3L, DUSP1, DUSP14, DUSP18, DUSP2, DUSP23, DUSP29, DUSP9, DXO, DYDC1, DYDC2, DYNC1H1,
DYNC2I2, DYNLT5, DYRK1B, DZIP1, E2F4, E2F6, EAF2, EARS2, EBAG9, EBI3, ECH1, ECHDC3, ECSIT, ECT2L, EDC4, EDF1, EDN1, EDN3, EDNRA, EEF1AKMT1, EEF1AKMT3, EEF2, EEFSEC, EEIG2, EFCAB10,
EFCAB12, EFCAB13, EFCAB14, EFCC1, EFEMP2, EFNA1, EFNA4, EFNA5, EHD3, EIF2AK3, EIF2D, EIF3G, EIF3K, EIF4E3, EIF4EBP3, EIF5A2, EIPR1, ELAC1, ELAPOR1, ELAPOR2, ELAVL4, ELF3, ELF5, ELFN2, ELMOD1,
ELOVL2, ELOVL3, ELP6, EMC4, EME1, EMILIN3, EML3, EML4, EML5, EMP1, EMX1, EN2, ENC1, ENDOG, ENDOV, ENG, ENHO, ENKD1, ENOX1, ENPP6, ENTHD1, ENTPD2, ENTPD3, ENTPD6, EP400,
EPB41L4A, EPB41L4A-AS1, EPB41L5, EPDR1, EPHA3, EPHA6, EPHB4, EPHX4, EPO, EPSTI1, ERBB4, ERC2-IT1, ERCC2, ERCC3, EREG, ERGIC3, ERI2, ERICH3, ERICH5, ERICH6, ERICH6B, ERLN, ERMP1, ERVMER34-1, ESM1,
ESR2, ESRRG, ESX1, ESYT1, ETFA, ETNPPL, ETV7, EVA1C, EVC, EVC2, EVI5, EXO5, EXOC3, EXOC3-AS1, EXOC7, EXOSC10, EXOSC4, EXPH5, EYA2, EYA4, F10, F11, F13A1, F2, F2R,
F2RL3, F3, F5, F7, FA2H, FAAH, FABP5, FABP7, FADS3, FADS6, FAM107A, FAM110A, FAM110B, FAM110D, FAM111A, FAM120B, FAM124B, FAM135B, FAM149A, FAM151B, FAM161A, FAM161B, FAM163B, FAM167A, FAM174B,
FAM178B, FAM184A, FAM184B, FAM20A, FAM215A, FAM217A, FAM217B, FAM218A, FAM219B, FAM222A, FAM222B, FAM234A, FAM241B, FAM32A, FAM3B, FAM47E, FAM47E-STBD1, FAM50B, FAM76A, FAM81A, FAM90A1, FANCL, FAT4, FAXDC2, FBF1,
FBLL1, FBLN5, FBLN7, FBN1, FBN3, FBP1, FBXL18, FBXO15, FBXO22, FBXO27, FBXO41, FBXO47, FBXW4, FCGRT, FCHSD1, FDFT1, FDX2, FECH, FERD3L, FES, FFAR2, FFAR4, FGD1, FGD3, FGF1,
FGF10, FGF20, FGF21, FGF23, FGF6, FGF8, FGF9, FGFBP1, FGFBP2, FGL2, FHIP1A, FHIT, FIGLA, FIGNL1, FIS1, FITM2, FKBP11, FKBP8, FKBP9, FKBPL, FLI1, FLJ36777, FLJ42351, FLOT2, FLRT3,
FLT3, FLT3LG, FLVCR2, FMN1, FMO6P, FN3K, FNBP4, FNDC1, FNIP1, FNTB, FOLR1, FOSB, FOXD1, FOXG1, FOXH1, FOXI2, FOXL2, FOXL2NB, FOXQ1, FREM3, FRG1, FRMPD1, FRMPD2, FRRS1, FRRS1L,
FRZB, FSD1, FSIP2, FTCDNL1, FTL, FUCA1, FUCA2, FUOM, FUT1, FUT2, FUT9, FYB2, FYCO1, FYRD1, FZD2, G0S2, G6PC3, GAB4, GABARAP, GABPB2, GABRA5, GABRE, GABRG2, GABRG3, GADL1,
GALNT18, GALNT5, GALNT8, GALNTL6, GALT, GAPDHS, GAS2L2, GATA2, GATA3, GATB, GATD1, GBA2, GBP4, GCDH, GCM2, GCNT2, GCOM1, GCSAML, GDE1, GDF3, GDF5, GDPD2, GEMIN4, GFI1B, GFOD1,
GFRA2, GFRA3, GFUS, GGACT, GGT6, GGT7, GH1, GH2, GHR, GIPC1, GIPC2, GIPR, GJA3, GJB3, GJB4, GJB6, GJB7, GJC1, GJD2, GLDN, GLIPR1L1, GLIS3, GLMN, GLOD4, GLOD5,
GLP1R, GLRA1, GLRA4, GLRX, GLS2, GLTP, GMDS, GMEB2, GNAI1, GNB5, GNG10, GNG13, GNG2, GNMT, GNPDA1, GNRH2, GOLGA1, GOLGA2P5, GOLGA7, GOLGA7B, GOLT1A, GORASP1, GOSR1, GOT1, GOT1L1,
GP6, GPAM, GPAT4, GPATCH1, GPATCH4, GPBAR1, GPBP1L1, GPC4, GPD1L, GPD2, GPHA2, GPHN, GPR101, GPR132, GPR137, GPR139, GPR143, GPR148, GPR150, GPR151, GPR153, GPR155, GPR158, GPR162, GPR173,
GPR176, GPR179, GPR25, GPR39, GPR55, GPR6, GPR68, GPR83, GPRASP1, GPRIN2, GPX1, GPX2, GPX7, GRAMD1C, GRAMD2A, GREB1L, GREM2, GRHL2, GRHL3, GRIA2, GRID1, GRIN1, GRIN3A, GRIP1, GRK2,
GRM7, GRM8, GRN, GRP, GSAP, GSDMD, GSDME, GSE1, GSN, GSR, GSTK1, GSTM1, GSTM2, GSTM4, GTSF1, GUCA1A, GUCY1A2, GUK1, GXYLT2, GYG2, GZMM, H4C3, H4C7, HACD3, HACD4,
HACL2, HAMP, HAND2, HAPLN4, HAR1B, HAS2-AS1, HAUS4, HAUS5, HAUS6, HAX1, HCAR1, HCFC2, HCG25, HCK, HCLS1, HDAC9, HDC, HDHD2, HEATR1, HECTD3, HELZ2, HENMT1, HERC4, HERC5, HERPUD1,
HES7, HEXA, HEXA-AS1, HEXB, HEXIM2, HEYL, HGF, HHATL, HHIPL1, HIPK1, HIPK4, HIVEP3, HK3, HLA-H, HLA-L, HLCS, HLF, HLTF, HLX, HMCES, HMCN1, HMGA2, HMGCL, HMGN1, HNF1B,
HNMT, HNRNPF, HNRNPH3, HNRNPKP3, HNRNPU, HNRNPUL1, HOATZ, HOGA1, HOMER2, HOPX, HORMAD2, HOXA6, HOXA9, HOXB9, HOXC10, HOXD1, HOXD3, HOXD8, HOXD9, HPCAL4, HPGD, HPS6, HPSE, HPSE2, HRH2,
HS3ST1, HS3ST3A1, HS6ST3, HSD17B14, HSD52, HSPA12B, HSPA2, HSPA9, HSPB2, HSPB2-C11orf52, HSPB6, HTR1A, HTR1B, HTR2C, HTR3A, HTR3B, HTR5A, HTRA2, HTRA3, HVCN1, HYAL2, HYAL3, HYDIN, HYI, HYOU1,
IBTK, ICAM1, ICAM2, ICAM3, ICE2, ICOSLG, ID2, IDH2, IDO2, IDUA, IER3, IFI27, IFI30, IFIT1, IFIT2, IFIT3, IFITM10, IFNGR2, IFNL1, IFRD1, IFT22, IFT43, IFT56, IFT70B, IGDCC4,
IGFBP3, IGFBP7, IGHMBP2, IGLON5, IHH, IKBKB, IKBKE, IKZF2, IKZF4, IL10RA, IL10RB, IL11, IL12A, IL12RB2, IL15, IL17D, IL17RC, IL17RE, IL17REL, IL1B, IL1RAP, IL1RAPL2, IL22RA1, IL23A, IL27RA,
IL2RB, IL5RA, IL6, IL6R, IL7, ILDR1, ILKAP, IMMP2L, IMPDH1, INHBC, INHBE, INPP1, INPP4B, INPP5J, INSRR, INSYN2A, INTS15, IQCB1, IQCC, IQGAP3, IRAG1, IRAK2, IRAK3, IRAK4, IRF1,
IRF7, IRF8, IRF9, IRGQ, IRX6, ISLR, ISM2, ISYNA1, ITGA11, ITGAD, ITGAX, ITGB1BP1, ITGB2, ITGB4, ITGB8, ITLN2, ITPRIPL1, IVD, IZUMO2, JAK1, JAK2, JAK3, JAM2, JDP2, JMJD6,
JMJD7, JMJD7-PLA2G4B, JPH1, JPH2, JPH4, JPT1, JUNB, KAT5, KATNAL2, KCMF1, KCNA4, KCNA5, KCNA7, KCNB1, KCNC4, KCND2, KCND3, KCNE3, KCNE5, KCNG3, KCNH1, KCNIP1, KCNIP4, KCNJ10, KCNJ11,
KCNJ3, KCNJ5, KCNJ8, KCNK12, KCNK13, KCNK3, KCNMA1, KCNMB1, KCNMB2, KCNMB3, KCNN1, KCNQ1DN, KCNQ4, KCNQ5, KCNRG, KCNS1, KCNS3, KCNV1, KCP, KCTD12, KCTD13, KCTD19, KCTD3, KCTD4, KDM4C,
KDM5B, KEL, KGD4, KHDRBS3, KHNYN, KIAA0040, KIAA0408, KIAA1210, KIAA1217, KIAA1755, KIF18B, KIF19, KIF26B, KIF3B, KIF5A, KIF9, KIRREL2, KIRREL3-AS3, KISS1, KITLG, KL, KLC2, KLF11, KLHDC10, KLHDC4,
KLHDC7A, KLHL1, KLHL14, KLHL18, KLHL29, KLHL30, KLHL32, KLHL33, KLHL9, KLK10, KLK13, KLK5, KLK8, KNCN, KPNA1, KPNA3, KPTN, KRT19, KRT23, KRT7, KRTAP10-3, KRTAP13-3, KRTAP8-1, KRTCAP3, KXD1,
KY, L3MBTL1, L3MBTL3, L3MBTL4, LAMA2, LAMA3, LAMB1, LAMB2, LAMC2, LAMTOR4, LCN10, LCN15, LCN6, LCN9, LCTL, LDAF1, LDB3, LDHA, LDHAL6A, LDHB, LENEP, LETM2, LGALS12, LGALSL, LGI1,
LGI2, LGI3, LGI4, LGR4, LGR5, LGR6, LHFPL3, LHX2, LHX9, LIMA1, LIMCH1, LIMD1, LIMK1, LIMK2, LINC00111, LINC00112, LINC00235, LINC00323, LINC00324, LINC00336, LINC00469, LINC00471, LINC00473, LINC00475, LINC00479,
LINC00482, LINC00494, LINC00574, LINC00588, LINC01465, LINC01559, LINC01599, LINC01618, LINC01816, LINC02393, LINC02716, LINC02872, LINC02878, LINC02902, LIPA, LIPG, LIX1L, LMAN1, LMCD1, LMO2, LMTK1, LMX1A, LNPEP, LOC100128288, LOC100128531,
LOC100130691, LOC100130880, LOC100131347, LOC100131564, LOC100134368, LOC100192426, LOC100240735, LOC100271832, LOC100287036, LOC100288846, LOC100288974, LOC100335030, LOC100499484, LOC100505715, LOC100506083, LOC100506178, LOC100506314, LOC100506474, LOC100506497, LOC100507156, LOC100507346, LOC145474, LOC151484, LOC200726, LOC200772,
LOC284023, LOC284648, LOC284798, LOC284837, LOC284865, LOC284933, LOC285626, LOC339529, LOC339593, LOC339874, LOC344967, LOC375196, LOC389033, LOC389332, LOC389705, LOC392232, LOC400685, LOC440028, LOC440461, LOC440896, LOC554206, LOC554223, LOC643201, LOC643387, LOC643923,
LOC644554, LOC645434, LOC646938, LOC646999, LOC647323, LOC648987, LOC649133, LOC728392, LOC729506, LOC729970, LOC730101, LOC81691, LOC90834, LOC93432, LONP2, LONRF3, LOX, LOXHD1, LOXL4, LPAR5, LPIN1, LRATD1, LRBA, LRCH1, LRFN2,
LRGUK, LRMDA, LRP1B, LRPAP1, LRRC14, LRRC20, LRRC25, LRRC26, LRRC34, LRRC36, LRRC52, LRRC56, LRRC59, LRRC71, LRRC8C, LRRC8C-DT, LRRC8E, LRRFIP1, LRRN2, LRRN4, LRRTM1, LRRTM3, LRRTM4, LSAMP, LSS,
LTC4S, LTF, LTO1, LUC7L, LVRN, LY6K, LY6S-AS1, LY75, LY75-CD302, LYPD5, LYSMD2, LYVE1, LZTFL1, LZTS3, M1AP, MAB21L1, MACROD1, MACROH2A2, MAEL, MAGEA4, MAGI2, MAGI2-AS3, MAMLD1, MAN2A2, MAN2B2,
MANBA, MANSC1, MAOB, MAP1A, MAP1LC3B2, MAP2K2, MAP3K1, MAP3K5, MAP4K1, MAP4K5, MAP6D1, MAP7D2, MAPK10, MAPK1IP1L, MAPK3, MAPKAPK3, MARCHF3, MARK2P9, MARK3, MARK4, MASP1, MAST1, MATK, MATN3, MATN4,
MAVS, MBD6, MBNL1, MBOAT7, MBTD1, MC1R, MCCC2, MCEE, MCF2L, MCIDAS, MCMBP, MCMDC2, MCOLN3, MCTS2, ME1, MED10, MED15, MED18, MED25, MEGF8, MEIOB, MEIOC, MELTF, MELTF-AS1, MEPCE,
MEPE, MESD, METAP1, METAP1D, METTL1, METTL23, MFAP2, MFNG, MFSD2A, MFSD2B, MFSD6, MFSD6L, MFSD8, MGARP, MGC2889, MGC72080, MGMT, MGST2, MGST3, MICAL1, MICAL3, MIDN, MIIP, MIMS1, MINDY4

Set: H3K4me1_H1
